# CCUCUGC

Organism: Mus musculus
Source: miEAA, miRBase Seed family mature

microRNAs (1):
mmu-miR-6934-3p
